Organism: Homo sapiens
Source: Rat Genome Database Pathway Ontology annotations
Evidence codes: IDA direct assay; IEP expression pattern; IMP mutant phenotype; ISO sequence orthology; TAS traceable author statement

Genes annotated directly (30):
- RPS6KA4 (ribosomal protein S6 kinase A4): TAS PMID:16421520
- RPS6KA3 (ribosomal protein S6 kinase A3): TAS PMID:16421520
- PTK2B (protein tyrosine kinase 2 beta): ISO PMID:15096502
- MAPK3 (mitogen-activated protein kinase 3): IEP PMID:20080775; TAS PMID:12835716; ISO PMID:16955078; 1 more
- RPS6KA6 (ribosomal protein S6 kinase A6): TAS PMID:16421520
- ARAF (A-Raf proto-oncogene, serine/threonine kinase): TAS PMID:22177953
- RPS6KA2 (ribosomal protein S6 kinase A2): TAS PMID:16421520
- TSC2 (TSC complex subunit 2): IDA PMID:15150271
- GPER1 (G protein-coupled estrogen receptor 1): ISO PMID:20445128
- SHC1 (SHC adaptor protein 1): ISO PMID:16699171
- KSR2 (kinase suppressor of ras 2): TAS PMID:22177953
- MAP3K1 (mitogen-activated protein kinase kinase kinase 1): IMP PMID:9305638; TAS PMID:12835716
- MAP2K1 (mitogen-activated protein kinase kinase 1): TAS PMID:12835716; ISO PMID:17310240
- BRAF (B-Raf proto-oncogene, serine/threonine kinase): TAS PMID:22177953; ISO PMID:16508002; ISO PMID:17310240
- KSR1 (kinase suppressor of ras 1): TAS PMID:22177953; ISO PMID:17726577
- HRAS (HRas proto-oncogene, GTPase): TAS PMID:22177953
- RPS6KA1 (ribosomal protein S6 kinase A1): TAS PMID:16421520
- MKNK2 (MAPK interacting serine/threonine kinase 2): TAS PMID:16421520
- DUSP6 (dual specificity phosphatase 6): TAS PMID:17208316
- RPS6KA5 (ribosomal protein S6 kinase A5): TAS PMID:16421520
- MKNK1 (MAPK interacting serine/threonine kinase 1): TAS PMID:16421520; ISO PMID:16955078
- PRKCD (protein kinase C delta): ISO PMID:12790799
- RAF1 (Raf-1 proto-oncogene, serine/threonine kinase): TAS PMID:12835716; TAS PMID:22177953; ISO PMID:16508002; 1 more
- MAPK1 (mitogen-activated protein kinase 1): TAS PMID:12835716; ISO PMID:16955078; ISO PMID:17310240
- PEBP1 (phosphatidylethanolamine binding protein 1): ISO PMID:17126425
- NRAS (NRAS proto-oncogene, GTPase): TAS PMID:22177953
- SMAD1 (SMAD family member 1): ISO PMID:16427075
- S1PR1 (sphingosine-1-phosphate receptor 1): ISO PMID:14711826
- MAP2K2 (mitogen-activated protein kinase kinase 2): ISO PMID:17310240
- KRAS (KRas proto-oncogene, GTPase): TAS PMID:22177953; ISO PMID:12388314

Pathway: the extracellular signal-regulated Raf/Mek/Erk signaling pathway
The Raf/Mek/Erk signaling pathway - a Ras activated protein kinase cascade - regulates diverse processes such as cell growth, proliferation and differentiation, in response to cytokines, hormones, growth factors.
Identifier: PW:0000102
Parent terms: is a mitogen activated protein kinase signaling pathway
Child terms with annotated genes: altered extracellular signal-regulated Raf/Mek/Erk signaling pathway (4)
